Pericentric heterochromatin
Homo sapiens, Enrichr library Jensen COMPARTMENTS

Set type: proteins located in a subcellular compartment
Resource: http://compartments.jensenlab.org/

Genes (16):
DNMT1 LRWD1 HELLS MACROH2A1 INCENP KMT5C KDM4A CBX5 NCAPD3 CBX1 ATRX CBX3 KDM4D ESCO2 IKZF1 CENPC
